Phenotype: chemical compound accumulation: decreased (D-ribose 5-phosphate)
Species: Saccharomyces cerevisiae S288C
Database: Saccharomyces Genome Database phenotype annotations
Parent terms: is a chemical compound accumulation: decreased

Genes whose perturbation gives this phenotype (2):
- ADE12 (adenylosuccinate synthase): null, classical genetics, general reduction in the levels of sugar phosphates such as ribose 5-phosphate (4.8-fold) in the nul PMID:40331943
- ZWF1 (glucose-6-phosphate dehydrogenase): null, classical genetics PMID:30240188
